# Negative regulation of FGFR1 signaling

Organism: Homo sapiens
Source: Harmonizome dataset Reactome Pathways 2024
Set type: pathway
Association: protein-pathway associations from curated pathways
Measurement: association by literature curation

Genes (33):
MKNK1 UBA52 FGF17 FGF10 PPP2CB FGF2 PTPN11 MAPK1 FGFR1 BRAF FRS2 PPP2CA FGF9 PPP2R1A FGF5 FGF23 FGF3 FGF6 FGF20 UBC ANOS1 GRB2 RPS27A FGF1 SPRY2
CBL MAPK3 UBB FGF22 FGF8 KL FGF4 SRC

Link: https://reactome.org/PathwayBrowser/#/R-HSA-5654726
